# Astler-Coller B1 Rectal Carcinoma

Organism: Homo sapiens
Source: Enrichr library DisGeNET
Set type: genes associated with a disease
Resource: https://www.disgenet.org

Genes (11):
ITGAM, EFNB1, PTPRC, BCL6, PLXNB1, NFKB1, CR2, SMARCB1, NF2, FCER2, LZTR1
